GO term: response to ATP
Species: Macaca mulatta
Database: Gene Ontology annotations
Description: Any process that results in a change in state or activity of a cell or an organism (in terms of movement, secretion, enzyme production, gene expression, etc.) as a result of an ATP (adenosine 5'-triphosphate) stimulus.
Identifier: GO:0033198
Synonyms: response to adenosine 5'-triphosphate; response to adenosine triphosphate
Parent terms: is a response to purine-containing compound; is a response to organophosphorus; is a response to oxygen-containing compound
Child terms with annotated genes: cellular response to ATP (6)
Aspect: biological process
Evidence codes: IEA electronic annotation

Genes annotated directly: involved in, IEA (12):
- ABCC9 (ATP binding cassette subfamily C member 9)
- ENPP1 (ectonucleotide pyrophosphatase/phosphodiesterase 1)
- FBN1 (fibrillin 1)
- NT5E (5'-nucleotidase ecto)
- P2RX1 (purinergic receptor P2X 1)
- P2RX2 (purinergic receptor P2X 2)
- P2RX3 (purinergic receptor P2X 3)
- P2RX4 (purinergic receptor P2X 4)
- P2RX5 (purinergic receptor P2X 5)
- P2RX6 (purinergic receptor P2X 6)
- P2RX7 (purinergic receptor P2X 7)
- TRPC3 (transient receptor potential cation channel subfamily C member 3)

Further genes annotated to more specific terms (4):
CIB2, P2RY12, TAF1, TRPM4
